Organism: Aspergillus nidulans FGSC A4
Source: Gene Ontology annotations
Aspect: biological process
Evidence codes: IBA biological aspect of ancestor

Genes annotated directly (1):
- ANIA_07750 (uncharacterized protein): involved in, IBA

Further genes annotated to more specific terms (1):
ANIA_00103

GO term: regulation of double-strand break repair
Any process that modulates the frequency, rate or extent of double-strand break repair.
Identifier: GO:2000779
Parent terms: is a regulation of DNA repair
Regulates: regulates double-strand break repair
Child terms with annotated genes: positive regulation of double-strand break repair (1); regulation of double-strand break repair via nonhomologous end joining (1)
